Set: Nucleolar preribosome
Species: Homo sapiens
Database: Enrichr library Jensen COMPARTMENTS
Set type: proteins located in a subcellular compartment
Resource: http://compartments.jensenlab.org/

Genes (14):
- BOP1 (BOP1 ribosomal biogenesis factor)
- CSNK2B (casein kinase 2 beta)
- DNASE1 (deoxyribonuclease 1)
- GTPBP4 (GTP binding protein 4)
- HNRNPA1 (heterogeneous nuclear ribonucleoprotein A1)
- MKI67 (marker of proliferation Ki-67)
- NIP7 (nucleolar pre-rRNA processing protein NIP7)
- NUCLEOLIN (nucleolin multifunctional protein)
- RARS1 (arginyl-tRNA synthetase 1)
- RNASE1 (ribonuclease A family member 1, pancreatic)
- SBDS (SBDS ribosome maturation factor)
- SNORD117 (small nucleolar RNA, C/D box 117)
- SNORD84 (small nucleolar RNA, C/D box 84)
- TOP1 (DNA topoisomerase I)
